Organism: Macaca mulatta
Source: Gene Ontology annotations
Aspect: molecular function
Evidence codes: IEA electronic annotation

Genes annotated directly: enables, IEA (4):
PCGF3 PCGF5 RNF2 TRIM37

GO term: histone H2AK119 ubiquitin ligase activity
Catalysis of the transfer of a ubiquitin molecule to histone 2A at the lysine-119 residue.
Identifier: GO:0140862
Synonyms: histone H2A-K119 ubiquitin ligase activity; histone ubiquitin ligase activity (H2A-K119 specific)
Parent terms: is a histone H2A ubiquitin ligase activity
